Gene list: drd1
Species: Homo sapiens
Database: Harmonizome dataset GeneRIF Biological Term Annotations
Description: dopamine receptor D1. This gene encodes the D1 subtype of the dopamine receptor. The D1 subtype is the most abundant dopamine receptor in the central nervous system. This G-protein coupled receptor stimulates adenylyl cyclase and activates cyclic AMP-dependent protein kinases. D1 receptors regulate neuronal growth and development, mediate some behavioral responses, and modulate dopamine receptor D2-mediated events. Alternate transcription initiation sites result in two transcript variants of this gene. [provided by RefSeq, Jul 2008] (NCBI Entrez Gene Database, 1812)
Set type: biological term
Association: gene-biological term associations from literature-supported statements describing functions of genes
Measurement: association by literature curation

Genes (12):
DNMT3B, DRD4, SLC6A3, BDNF, HOMER1, DTNBP1, DLG4, COMT, DRD3, DRD2, DRD1, DBH
